Gene list: PMC5189935-pmed.1002201.s013.xlsx-HR-HER2- Amplification-12P11 23 ERBB2
Species: Homo sapiens
Database: Enrichr library Rummagene kinases
Study: PMC5189935
Set type: gene sets mined from supplementary tables of open-access papers
Resource: https://rummagene.com/

Genes (54):
- ABCC9 (ATP binding cassette subfamily C member 9)
- AEBP2 (AE binding protein 2)
- BCAT1 (branched chain amino acid transaminase 1)
- BHLHE41 (basic helix-loop-helix family member e41)
- BMAL2 (basic helix-loop-helix ARNT like 2)
- C2CD5 (C2 calcium dependent domain containing 5)
- CAPRIN2 (caprin family member 2)
- CCDC91 (coiled-coil domain containing 91)
- CMAS (cytidine monophosphate N-acetylneuraminic acid synthetase)
- DDX11 (DEAD/H-box helicase 11)
- DDX11L8 (DEAD/H-box helicase 11 like 8 (pseudogene))
- DDX12P (DEAD/H-box helicase 12, pseudogene)
- DNAI7 (dynein axonemal intermediate chain 7)
- ERGIC2 (ERGIC and golgi 2)
- ETFRF1 (electron transfer flavoprotein regulatory factor 1)
- ETNK1 (ethanolamine kinase 1)
- FAR2 (fatty acyl-CoA reductase 2)
- FGFR1OP2 (FGFR1 oncogene partner 2)
- GOLT1B (golgi transport 1B)
- GYS2 (glycogen synthase 2)
- IAPP (islet amyloid polypeptide)
- INTS13 (integrator complex subunit 13)
- IPO8 (importin 8)
- IRAG2 (inositol 1,4,5-triphosphate receptor associated 2)
- ITPR2 (inositol 1,4,5-trisphosphate receptor type 2)
- KCNJ8 (potassium inwardly rectifying channel subfamily J member 8)
- KLHL42 (kelch like family member 42)
- KRAS (KRas proto-oncogene, GTPase)
- LDHB (lactate dehydrogenase B)
- LMNTD1 (lamin tail domain containing 1)
- MANSC4 (MANSC domain containing 4)
- MED21 (mediator complex subunit 21)
- MRPS35 (mitochondrial ribosomal protein S35)
- PDE3A (phosphodiesterase 3A)
- PPFIBP1 (PPFIB scaffold protein 1)
- PTHLH (parathyroid hormone like hormone)
- PYROXD1 (pyridine nucleotide-disulphide oxidoreductase domain 1)
- RASSF8 (Ras association domain family member 8)
- RECQL (RecQ like helicase)
- REP15 (RAB15 effector protein)
- SLCO1A2 (solute carrier organic anion transporter family member 1A2)
- SLCO1B1 (solute carrier organic anion transporter family member 1B1)
- SLCO1B3 (solute carrier organic anion transporter family member 1B3)
- SLCO1B7 (solute carrier organic anion transporter family member 1B7 (putative))
- SLCO1C1 (solute carrier organic anion transporter family member 1C1)
- SMCO2 (single-pass membrane protein with coiled-coil domains 2)
- SOX5 (SRY-box transcription factor 5)
- SPX (spexin hormone)
- SSPN (sarcospan)
- ST8SIA1 (ST8 alpha-N-acetyl-neuraminide alpha-2,8-sialyltransferase 1)
- STK38L (serine/threonine kinase 38 like)
- TM7SF3 (transmembrane 7 superfamily member 3)
- TMTC1 (transmembrane O-mannosyltransferase targeting cadherins 1)
- TSPAN11 (tetraspanin 11)
